arrhythmogenic right ventricular dysplasia 5
Mus musculus, Alliance of Genome Resources disease annotations

An arrhythmogenic right ventricular dysplasia that has material basis in heterozygous mutation in the TMEM43 gene on chromosome 3p25.

Identifier: DOID:0110074
Synonyms: arrhythmogenic right ventricular cardiomyopathy 5; ARRHYTHMOGENIC RIGHT VENTRICULAR CARDIOMYOPATHY, TYPE 5; arrhythmogenic right ventricular dysplasia, type 5; ARVC5; ARVD5; familial arrhythmogenic right ventricular dysplasia 5
Parent terms: is a arrhythmogenic right ventricular cardiomyopathy; is a autosomal dominant disease
Evidence codes: IEA electronic annotation; TAS traceable author statement

Associated genes (2):
- Rpsa (ribosomal protein SA): implicated, TAS (Rpsa<tp1>) PMID:14730304
- Tmem43 (transmembrane protein 43): implicated via orthology, IEA based on TMEM43 (Hsa), Tmem43 (Dme)
